hepatosplenomegaly
Mus musculus, Mouse Genome Informatics, Mammalian Phenotype annotations of single-gene genotypes

simultaneous enlargement of the liver and spleen

Identifier: MP:0031058
Synonyms: enlarged liver and spleen; enlarged liver and spleen size; increased liver and spleen size
Parent terms: is a enlarged liver; is a enlarged spleen

Genes whose perturbation gives this phenotype (4):
- Irf8 (interferon regulatory factor 8): Irf8<tm1Hor>/Irf8<tm1Hor> PMID:8861914
- Lipa (lipase A, lysosomal acid type): Lipa<tm1Hodu>/Lipa<tm1Hodu> PMID:11290820
- Smpd1 (sphingomyelin phosphodiesterase 1, acid lysosomal): Smpd1<tm1Wst>/Smpd1<tm1Wst> PMID:7600574
- Trp53 (transformation related protein 53): Trp53<tm3.1Glo>/Trp53<+> PMID:23656786
